GLI2 (GLI family zinc finger 2)
Homo sapiens, ChEA3 tissue library, adipose

Content: genes co-expressed with the factor in samples of this tissue

Co-expressed genes (300):
CDH2, MICAL2, FLNC, VASN, GALNT10, CKAP4, QSOX1, GARS1, CREB3L1, SLC7A1, LMO7, PDLIM7, COL16A1, SCARF2, TNFRSF12A, COL5A1, MARVELD1, MARCHF4, PTK7, GRIN2D, TPM2, PRRX2, SERPINH1, WNK4, SEC24D,
MBOAT2, P3H4, PODNL1, AFAP1, PVR, CALU, ERCC2, FN1, FZD7, PDLIM4, SH3BP4, NCS1, P3H3, P3H1, RAI14, CLSTN1, DDAH1, LRP12, EVA1A, ULBP2, CERCAM, KCTD17, PYCR1, COL1A2, BRSK1,
EXT1, ALPK2, NGF, DACT1, CMKLR2, ITGA11, PRKCA, MTHFD1L, BASP1, MRC2, MARS1, DOK4, AJUBA, GDF6, TLCD3A, SLC9A7P1, COL1A1, NAT14, BGN, SPHK1, FKBP10, CTPS1, CCDC74A, B3GNT9, PLOD3,
SEC61A1, RAB33A, STT3A, ANTXR1, WDR1, GSDME, CNN2, CBARP, SYDE1, P4HA3, NAB2, CNTNAP1, FSCN1, PIP5K1A, TRPV4, TGFB1I1, SAMD11, TPM4, PDLIM2, P4HA2, SPEG, KRT7, SPOCK1, GNB3, RAB11FIP5,
DUX4L26, MEIS3, MTHFD2, RUSC2, CHST14, GPSM1, ZNF668, CPLANE2, MFAP2, BAX, ADM2, THBS2, CLCF1, NREP, MEX3B, KIF3C, PLXNA1, CHPF2, TPBG, ITGBL1, LOXL3, POFUT2, EMILIN1, KLF16, CCN2,
RELL2, NCDN, LOXL1, ARSJ, ARSB, SLC16A3, FMN2, CDH11, MEAK7, RAB34, PRAF2, CCDC74B, HS3ST3A1, LIMS4, NRSN2, ITGA5, MAGED1, MMP14, CHAC1, CCDC8, KIRREL3, SLC35B2, UNC5B, SHMT2, SERPINB7,
LOXL2, CBS, PLOD1, EXTL1, CCN1, FOXL1, SLC6A9, SNX25, POGLUT2, ZFP69B, VEGFC, SLC7A5, GPX8, CCIN, SCRN1, EPHB3, FHL3, CLEC11A, KCNG1, SORCS2, MORN4, MYDGF, BAMBI, TPM1, COL12A1,
ELK1, IER5L, SLC9A1, RGS7, FZD2, SLC35A2, ARMCX2, FBLIM1, TRAM2, PLIN3, CANT1, PAK4, KIAA1549L, LRRC42, IRAK1, SLC38A1, ADAMTS7, FKRP, TRIM46, PFKP, TMEM240, HHIPL1, NACC1, REXO2, TMEM200A,
MYOF, FOXC2, C9orf50, TENM3, SACK1G, ACTN1, LRRC59, FNDC10, C11orf24, NUDT11, CHPF, DBN1, MAP1A, H1-9P, SIPA1L1, UGDH, ABCC1, PDE1C, SSTR1, TOR1A, LOX, MNMIP1, RAD51, GPR176, EFEMP2,
IFNWP19, SLC38A7, UCK2, FZD8, ASB1, LRRC73, ATP8B2, MN1, CARM1, NIBAN2, UBE2S, SPDL1, P4HB, RAB3B, NXN, IKBIP, FAP, SLC39A13, ALDH1L2, TSPAN5, OXTR, CDR2L, C12orf75, GGN, SHROOM3,
PPP5C, POSTN, IER3, TICAM1, KCTD15, AHRR, THBS1, SULF1, ARSI, ACTG1, UBE2Z, APCDD1L, SMYD3, RPL29P19, EDIL3, SRM, TEAD3, LTBP2, MBOAT7, U82695.9, ELOVL4, PPP1R18, LIMK1, NPAS1, SERPINE2,
SH3GL1, KDM5B, PCDHGA11, AXL, CNN1, HOMER3, FEZ1, C5orf46, SSC5D, MAFG, MANF, LMNB2, PNMA2, ARFGAP1, ZSWIM4, SH3RF1, THSD4, SOX12, MAMSTR, TMED3, SYNJ2, AP3D1, TCF3, PLXNA3, MINAR1
